Set: Rhinovirus B 2C
Species: Homo sapiens
Database: Enrichr library Virus-Host PPI P-HIPSTer 2020
Set type: human proteins that interact, or are predicted to interact, with a virus or viral protein
Resource: http://phipster.org/

Genes (34):
ORC4, PSMC4, ATAD3A, GAPDH, FIGNL1, PSMD4, ATP5F1A, TERF1, TERF2, AFG2B, TAP2, ATAD2, TK1, VCP, PAICS, YWHAE, YWHAZ, GRB2, STAT1, STAT3, YWHAQ, YWHAH, BRCA1, PSMC1, YWHAG,
ATP6V1B2, PSMC2, YME1L1, SRC, YWHAB, ATM, PSMC3, ATAD1, PSMC6
